MP:0009645 crystalluria
Mus musculus, Enrichr library MGI Mammalian Phenotype 2017

Set type: genes associated with a phenotype

Genes (9):
- Alms1 (ALMS1, centrosome and basal body associated)
- Cltrn (collectrin, amino acid transport regulator)
- Agxt (alanine-glyoxylate aminotransferase)
- Umod (uromodulin)
- Spp1 (secreted phosphoprotein 1)
- Slc7a9 (solute carrier family 7 (cationic amino acid transporter, y+ system), member 9)
- Xdh (xanthine dehydrogenase)
- Uox (urate oxidase)
- Slc3a1 (solute carrier family 3, member 1)
